# KDM5B (lysine demethylase 5B)

Organism: Homo sapiens
Source: ChEA3 tissue library, ovary
Content: genes co-expressed with the factor in samples of this tissue

Co-expressed genes (300):
KIDINS220, PLEKHG1, FNBP1L, ATF7IP, GTF2I, CCNG2, ZBED6, ADNP, ZC3H11A, USP34, ATP2B4, ZNF33A, TNFRSF19, RAB3GAP2, TTC3, PBXIP1, ZMYM4, GTF2IP4, EDEM3, CHD6, IRF2BP2, NEO1, ERBB4, ZNF678, SUCO,
STON1, FILIP1, HMCN1, BMPR2, LRRN2, RALGAPB, ATXN7L3B, PTH2R, KIF1B, BIRC6, SFT2D2, WDFY3, ZBTB41, ZNF518A, BCL9, TCF4, TMEM260, ZNF292, EXOC4, SYT11, CSDE1, MFAP2, ARID2, ARNT2, REST,
DHX57, ARID4B, KDM4A, ZNF608, AGO1, CCDC8, MAP3K1, DOP1A, PATJ, PHF14, ZMYM2, MAGED1, PTPN14, LRBA, PRDM2, MYH10, MIA3, HEATR5B, KLHL24, EDN3, PIAS2, ZNF532, ASH1L, PUM2, TCP11L2,
ATF6, PLXDC2, MTR, CACHD1, CHD4, UBN2, ZNF84, FKBP9, AKAP11, PIK3CA, NOTCH2, KMT2C, GPC4, DMXL1, USP6NL, LPP, PHIP, DDX6, SESN3, DACH1, TET1, PUM1, KLHL14, PBX1, SPG11,
DDR1, GOLGB1, ATAD2B, LGR5, NIPBL, USP54, SOS1, SPAST, COL1A2, ZNF644, SCAF8, MARCKSL1, RAB11FIP2, SENP7, KLF12, KDM5A, TRIP12, UTRN, DICER1, BICRAL, HELZ, FRS2, FGD4, RNF38, PIK3R3,
SORT1, WLS, TCF12, PNMA8A, BICD1, SH3YL1, ZNF322, C1orf198, EPC1, IGFBP2, AKAP9, RFX3, AVL9, CTD-2192J16.20, IFT172, KIAA1217, CTTNBP2, COP1, BLTP1, ZKSCAN1, NUP133, SIKE1, MAP9, VANGL2, SLC8A1,
COL6A3, PAPOLG, LRIG3, KANSL1L, THADA, PPP1R9A, RNF152, HIVEP1, RICTOR, TEAD2, VPS13C, ZNF254, SNX13, DSTYK, PREPL, COL9A1, SMARCE1P2, ADGRA3, KMT2E, ZNF680, STX6, DENND11, ZNF512, CREB1, TSC22D1,
ESRRG, RP11-301M17.2, C2CD5, SULF1, NSUN7, TP53BP1, ZBTB20, UBXN7, PPFIBP1, TRIP11, LRRC1, ZBTB44, PIKFYVE, ESR1, CEP97, ADGRL2, ZNF93, WDR26, SETDB1, PCMTD2, RBBP4, GRHL2, RSBN1, ZFYVE9, LNPEP,
REV3L, H3-3A, SPICE1, TGFB2, UBE2H, ZNF148, EPB41, RCOR3, RALGAPA1, NCOA1, TP53INP1, ZNF709, NF1, TAOK1, ZNF543, KDM3B, ABI2, EPCAM, DENND4C, TRAPPC11, PJA2, POU2F1, ALMS1, ABCA1, ZNF107,
AXIN2, COPA, TNKS, CNOT6L, ZNF770, DYRK2, MED23, LTN1, SOX6, ARHGEF5, CTNNB1, AFTPH, GPR161, SPRY1, PTK7, TAF1, HOOK1, INO80D, EPC2, CDK14, SUDS3, PSME4, FOXO3, PBRM1, ATM,
TM9SF4, VPS13D, SMAD2, ITGB8, NYNRIN, INTS3, HIP1, SLC30A6, PRKCQ, PLCG2, ZNF25, PGAP1, BOC, MAN1A2, STAT2, VWDE, ASXL2, CDH3, KCNQ2, FNDC3B, OR1R1, CRNKL1, ZKSCAN8, ANKEF1, CDC42BPA,
RPRD2, HERC1, ITSN2, ZNF248, KMT5B, MON2, ATP6V1A, PHC3, ZNF518B, TMTC4, TIA1, SVIL, GDAP2, EIF4A2, DNAJC10, ANKHD1, RAPGEF5, SF3B1, RNF43, CEP350, TRMT1L, CEP68, CTNND1, CHD7, SWT1
